# GOBP_REGULATION_OF_CELLULAR_RESPONSE_TO_VASCULAR_ENDOTHELIAL_GROWTH_FACTOR_STIMULUS

Organism: Mus musculus
Source: MSigDB 2026.2.Mm, GO biological process

regulation of cellular response to vascular endothelial growth factor stimulus

Members (33):
- Adamts12 (ADAM metallopeptidase with thrombospondin type 1 motif 12)
- Adamts3 (ADAM metallopeptidase with thrombospondin type 1 motif 3)
- Adgra2 (adhesion G protein-coupled receptor A2)
- Adgrg1 (adhesion G protein-coupled receptor G1)
- Angpt1 (angiopoietin 1)
- Atp2b4 (ATPase, Ca++ transporting, plasma membrane 4)
- Cadm4 (cell adhesion molecule 4)
- Ccbe1 (collagen and calcium binding EGF domains 1)
- Cd63 (CD63 antigen)
- Dab2ip (disabled 2 interacting protein)
- Dcn (decorin)
- Dll1 (delta like canonical Notch ligand 1)
- Emilin1 (elastin microfibril interfacer 1)
- Grem1 (gremlin 1, DAN family BMP antagonist)
- Hrg (histidine-rich glycoprotein)
- Il12a (interleukin 12a)
- Il12b (interleukin 12b)
- Itga5 (integrin alpha 5 (fibronectin receptor alpha))
- Itgb1 (integrin beta 1 (fibronectin receptor beta))
- Itgb3 (integrin beta 3)
- Jcad (junctional cadherin 5 associated)
- Nr2f2 (nuclear receptor subfamily 2, group F, member 2)
- Pik3cb (phosphatidylinositol-4,5-bisphosphate 3-kinase catalytic subunit beta)
- Prox1 (prospero homeobox 1)
- Ptp4a3 (protein tyrosine phosphatase 4a3)
- Robo1 (roundabout guidance receptor 1)
- Sema6a (sema domain, transmembrane domain (TM), and cytoplasmic domain, (semaphorin) 6A)
- Smoc2 (SPARC related modular calcium binding 2)
- Spry2 (sprouty RTK signaling antagonist 2)
- Tcf4 (transcription factor 4)
- Tspan32 (tetraspanin 32)
- Vegfa (vascular endothelial growth factor A)
- Vtn (vitronectin)

Exact source: GO:1902547
